# telencephalon (part 1 of 8)

Organism: Mus musculus
Source: Alliance of Genome Resources curated wild-type expression
Aspect: anatomical structure
Further genes annotated only to more specific terms: 4878

Genes expressed here (3874):
- Mif: (TS22, RNA in situ) PMID:14681479; (TS19, RNA in situ) PMID:16602821
- Mtor: (TS19, RNA in situ) PMID:16602821
- En1: (TS19, RNA in situ) PMID:16602821
- Cygb: (TS28, RNA in situ) PMID:16899760
- Gadd45b: (TS17, RNA in situ) PMID:21843656
- Mir130b: (TS27, RT-PCR) PMID:21718763; (TS24, RT-PCR) PMID:21718763; 1 more
- Cdc42: (TS28, western) PMID:21880919
- Rab5b (RAB5B, member RAS oncogene family): (TS19, RNA in situ) PMID:16602821
- Eomes: (TS19, RNA in situ) PMID:20059953; (TS19, RNA in situ) PMID:15469968; 25 more
- B3gnt3: (TS22, RNA in situ) PMID:14681479; (TS28, RT-PCR)
- B3gnt2: (TS28, knock-in reporter); (TS28, RT-PCR); 1 more
- Eno2: (TS22, RNA in situ) PMID:14681479; (TS19, RNA in situ) PMID:16602821
- Ppp2r5c: (TS19, RNA in situ) PMID:16602821
- Csl: (TS22, RNA in situ) PMID:14681479
- Rev3l: (TS22, RNA in situ) PMID:14681479; (TS22, RNA in situ) PMID:26068067
- Cep120 (centrosomal protein 120): (TS19, RNA in situ) PMID:16602821
- Ttr: (TS24, RT-PCR) PMID:15142957; (TS22, RNA in situ) PMID:15147765; 9 more
- Marchf7: (TS21, RNA in situ) PMID:15328020
- Rab3b: (TS24, RT-PCR) PMID:15142957
- Grm7: (TS28, knock-in reporter); (TS28, RT-PCR)
- Ooep: (TS22, RNA in situ) PMID:14681479
- Emx1: (TS21, western) PMID:8843394; (TS21, immunohistochemistry) PMID:8843394; 25 more
- Phc2: (TS21, RNA in situ) PMID:15580621; (TS25, RNA in situ) PMID:15580621; 1 more
- Ppox: (TS22, RNA in situ) PMID:14681479
- Rfx4: (TS15, RNA in situ) PMID:12925582; (TS17, RNA in situ) PMID:15618518; 1 more
- Cdh4: (TS27, RNA in situ) PMID:15905963; (TS26, RNA in situ) PMID:9367432; 7 more
- Wwtr1: (TS21, RT-PCR) PMID:23863479
- Slc25a27: (TS19, RT-PCR) PMID:28276603
- Stra6: (TS19, RNA in situ) PMID:16602821
- Hus1: (TS16, RT-PCR) PMID:34746147
- Fgf5: (TS22, RNA in situ) PMID:14681479; (TS28, RT-PCR) PMID:9786939; 1 more
- Crat: (TS22, RNA in situ) PMID:14681479
- Rcor1: (TS21, immunohistochemistry) PMID:21368052
- Snord116: (TS23, RT-PCR) PMID:25300248; (TS15, RT-PCR) PMID:25300248; 1 more
- Cer1: (TS22, RNA in situ) PMID:14681479; (TS28, RT-PCR)
- Pde2a: (TS22, RNA in situ) PMID:14681479
- Kif4: (TS22, RNA in situ) PMID:14681479
- Vipr1: (TS22, RT-PCR) PMID:17115416
- Dscc1 (DNA replication and sister chromatid cohesion 1): (TS23, RNA in situ) PMID:21267068
- Brdt: (TS19, RNA in situ) PMID:16602821
- Slit1: (TS21, RNA in situ) PMID:11830575; (TS21, RNA in situ) PMID:22000108; 3 more
- Rbck1: (TS19, RNA in situ) PMID:16602821
- Slc27a3: (TS22, RNA in situ) PMID:14681479
- Pak4: (TS22, RNA in situ) PMID:14681479
- Nfkb1: (TS22, RNA in situ) PMID:14681479
- Rfx2: (TS17, knock-in reporter) PMID:26248850
- Hdac5: (TS19, RNA in situ) PMID:16602821
- Mcm4: (TS15, RNA in situ) PMID:20059953; (TS17, RNA in situ) PMID:20059953; 1 more
- Abcg4: (TS22, RNA in situ) PMID:14681479; (TS23, RNA in situ) PMID:21267068
- Ccl2: (TS19, RNA in situ) PMID:16602821; (TS28, RT-PCR) PMID:34992132; 1 more
- Naxe: (TS19, RNA in situ) PMID:16602821
- Mir128-2: (TS20, RNA in situ) PMID:27471470
- Adcyap1r1: (TS26, RT-PCR) PMID:26424889; (TS22, RT-PCR) PMID:17115416
- Pidd1: (TS23, RNA in situ) PMID:21267068
- Ano8: (TS17, RNA in situ) PMID:19059364
- Nceh1: (TS23, RNA in situ) PMID:21267068
- Gpt2: (TS22, RNA in situ) PMID:14681479
- Ccl5 (C-C motif chemokine ligand 5): (TS19, RNA in situ) PMID:16602821
- Btf3l4: (TS22, RNA in situ) PMID:14681479
- Jun: (TS19, RNA in situ) PMID:20059953; (TS22, RNA in situ) PMID:14681479
- Hmgb2: (TS17, RNA in situ) PMID:20059953; (TS19, RNA in situ) PMID:20059953; 2 more
- Rars1 (arginyl-tRNA synthetase 1): (TS22, RNA in situ) PMID:14681479
- Cacnb4: (TS28, RT-PCR) PMID:20188150; (TS27, RT-PCR) PMID:20188150; 1 more
- Arpp21: (TS19, RNA in situ) PMID:16602821
- Mvk: (TS22, RNA in situ) PMID:14681479
- Adh5: (TS22, RNA in situ) PMID:14681479
- Bcar1: (TS27, western) PMID:16687575; (TS28, western) PMID:16687575
- Plagl2: (TS17, RNA in situ) PMID:16193498; (TS15, RNA in situ) PMID:16193498
- Rxfp3: (TS17, RNA in situ) PMID:15351514
- Crb1: (TS28, RNA in situ) PMID:11744384; (TS22, RNA in situ) PMID:14681479
- Tgfa: (TS20, RNA in situ) PMID:18448089
- Nkd2: (TS19, RNA in situ) PMID:16602821
- Slc40a1: (TS28, knock-in reporter)
- Fdft1: (TS22, RNA in situ) PMID:14681479
- Gmfg: (TS17, RT-PCR) PMID:11435704
- Drd1: (TS22, RNA in situ) PMID:14681479
- Mmp24: (TS28, RNA in situ) PMID:11714638; (TS26, northern) PMID:11714638; 4 more
- Trib3: (TS19, RNA in situ) PMID:16602821
- Syt13: (TS22, RNA in situ) PMID:14681479
- Actl6b: (TS20, RNA in situ) PMID:12368262; (TS17, RNA in situ) PMID:12368262
- Cert1: (TS22, RNA in situ) PMID:14681479
- Nfic: (TS19, RNA in situ) PMID:9056636
- Cdo1: (TS22, RNA in situ) PMID:14681479
- Tma7: (TS22, RNA in situ) PMID:24165879
- Apbb1: (TS22, RNA in situ) PMID:14681479
- Sult2b1: (TS22, RNA in situ) PMID:14681479
- Bsn: (TS19, RNA in situ) PMID:16602821
- Fam131a: (TS19, RNA in situ) PMID:16602821
- Camk2d: (TS19, RNA in situ) PMID:16602821
- Il6st: (TS19, immunohistochemistry) PMID:12097503
- Atp2b1: (TS22, RNA in situ) PMID:14681479
- Hgd: (TS22, RNA in situ) PMID:14681479
- Dok4: (TS19, RNA in situ) PMID:16602821
- Pkp2: (TS21, RT-PCR) PMID:23863479
- Fscn1: (TS23, immunohistochemistry) PMID:19206105; (TS22, RNA in situ) PMID:15465486; 1 more
- Npm1: (TS21, RNA in situ) PMID:14651920; (TS25, RNA in situ) PMID:14651920; 1 more
- Cenpu: (TS15, RNA in situ) PMID:23724000
- Gpx2: (TS21, RNA in situ) PMID:21323725; (TS17, RNA in situ) PMID:21323725; 1 more
- Pkd2: (TS19, RNA in situ) PMID:16602821
- Qtrt1 (queuine tRNA-ribosyltransferase catalytic subunit 1): (TS22, RNA in situ) PMID:14681479
- Slc20a1: (TS22, RNA in situ) PMID:14681479
- Cdk5r1: (TS19, RNA in situ) PMID:16602821; (TS22, RNA in situ) PMID:14681479
- Crlf1: (TS24, RT-PCR) PMID:15142957
- Drosha: (TS19, RNA in situ) PMID:16602821
- Nkain3: (TS19, RNA in situ) PMID:16602821
- Gabra4: (TS28, knock-in reporter)
- Ppp2cb: (TS28, western) PMID:23462102; (TS19, RNA in situ) PMID:16602821
- Nr3c1: (TS28, RT-PCR) PMID:30698747; (TS19, RNA in situ) PMID:16602821
- Dppa1: (TS19, RNA in situ) PMID:16602821
- Gpr88: (TS22, RNA in situ) PMID:14681479
- Rbm39: (TS19, RNA in situ) PMID:16602821
- Pmm1: (TS27, immunohistochemistry) PMID:16115222; (TS22, RNA in situ) PMID:14681479
- Gria2: (TS19, RNA in situ) PMID:16602821
- Umad1: (TS19, RNA in situ) PMID:16602821
- Ppfibp1: (TS19, RNA in situ) PMID:16602821
- Dctd: (TS22, RNA in situ) PMID:14681479
- Nme1: (TS22, RNA in situ) PMID:17033939; (TS22, RNA in situ) PMID:14681479; 1 more
- Abcg1: (TS22, RNA in situ) PMID:14681479
- Itsn2: (TS19, RNA in situ) PMID:16602821
- Plat: (TS25, RNA in situ) PMID:14651920; (TS21, RNA in situ) PMID:14651920; 1 more
- Tspyl2 (TSPY-like 2): (TS19, RNA in situ) PMID:16602821; (TS20, immunohistochemistry) PMID:16374801
- Hmox1: (TS28, RT-PCR) PMID:34992132
- Lrp4: (TS26, RT-PCR) PMID:30352686
- Sdcbp (syndecan binding protein): (TS19, RNA in situ) PMID:16602821
- Mid2: (TS22, RNA in situ) PMID:14681479
- Trpm2: (TS22, RNA in situ) PMID:14681479; (TS22, RNA in situ) PMID:8026071; 1 more
- Myo1b: (TS19, RNA in situ) PMID:16602821
- Sp8: (TS20, RT-PCR) PMID:22923088; (TS19, RNA in situ) PMID:17509151; 11 more
- Hsd3b4: (TS22, RNA in situ) PMID:14681479
- Prickle1: (TS21, RNA in situ) PMID:23420014; (TS28, RNA in situ) PMID:16487141
- Rbl1: (TS16, RT-PCR) PMID:34746147
- Efnb3: (TS22, immunohistochemistry) PMID:11306625; (TS22, RNA in situ) PMID:14681479; 1 more
- Espl1: (TS22, RNA in situ) PMID:14681479
- Ctps2: (TS22, RNA in situ) PMID:14681479
- Meis1 (Meis homeobox 1): (TS19, RNA in situ) PMID:16602821
- Wnt5a: (TS19, RT-PCR) PMID:22328498; (TS22, RNA in situ) PMID:14681479; 5 more
- Lrrtm3: (TS23, RT-PCR) PMID:17098871; (TS21, RT-PCR) PMID:17098871
- Bcl11a (BCL11 transcription factor A): (TS17, RNA in situ) PMID:15618518; (TS22, RNA in situ) PMID:15465497; 3 more
- Ccnt1: (TS19, RNA in situ) PMID:16602821
- Chek1: (TS16, RT-PCR) PMID:34746147
- Lrrc3: (TS22, RNA in situ) PMID:14681479
- Gabrb1: (TS22, RNA in situ) PMID:14681479
- Metrn: (TS28, RNA in situ) PMID:15085178
- Abca1: (TS22, RNA in situ) PMID:14681479
- Dmrt3: (TS20, RT-PCR) PMID:22923088; (TS15, RNA in situ) PMID:14516663; 6 more
- Foxa3: (TS19, RNA in situ) PMID:16602821
- Msmo1: (TS22, RNA in situ) PMID:14681479; (TS19, RNA in situ) PMID:16602821
- Cryge: (TS19, RNA in situ) PMID:16602821
- Dgcr6: (TS19, RNA in situ) PMID:16602821
- Limch1: (TS19, RNA in situ) PMID:16602821; (TS24, RT-PCR) PMID:15142957
- Rrm2b: (TS22, RNA in situ) PMID:14681479
- Gulo: (TS22, RNA in situ) PMID:14681479
- Hmgcll1: (TS22, RNA in situ) PMID:14681479
- Hnrnpa2b1: (TS21, RNA in situ) PMID:15328020
- Alg3: (TS22, RNA in situ) PMID:14681479
- Sgpl1: (TS22, RNA in situ) PMID:14681479; (TS23, immunohistochemistry) PMID:23041657; 1 more
- F2rl2: (TS19, RNA in situ) PMID:16602821
- Ndfip2 (Nedd4 family interacting protein 2): (TS19, RNA in situ) PMID:16602821
- Fh1 (fumarate hydratase 1): (TS22, RNA in situ) PMID:14681479
- Zfp410: (TS20, RNA in situ) PMID:21194568
- Oat: (TS22, RNA in situ) PMID:14681479
- Pde3b: (TS22, RNA in situ) PMID:14681479
- Kcnh3: (TS19, RT-PCR) PMID:27224923
- Rps27: (TS19, RNA in situ) PMID:16602821
- Snx15: (TS28, western) PMID:26115702; (TS28, RT-PCR) PMID:26115702
- Dlg1: (TS19, RNA in situ) PMID:16602821; (TS17, immunohistochemistry) PMID:11238884; 1 more
- Gstm5 (glutathione S-transferase, mu 5): (TS22, RNA in situ) PMID:14681479
- Parvb: (TS22, RNA in situ) PMID:14681479
- Gpr3 (G-protein coupled receptor 3): (TS28, knock-in reporter); (TS28, RT-PCR)
- Mycl: (TS17, RNA in situ) PMID:15618518
- Zfp207: (TS19, RNA in situ) PMID:16602821
- Foxj2: (TS22, RNA in situ) PMID:14681479; (TS19, RNA in situ) PMID:16602821
- Ina: (TS22, immunohistochemistry) PMID:28219675
- Htr2b: (TS19, RNA in situ) PMID:16602821
- Bad: (TS21, RNase protection) PMID:10618441; (TS27, RNase protection) PMID:10618441; 3 more
- Pdha1: (TS22, RNA in situ) PMID:14681479
- Me1: (TS22, RNA in situ) PMID:14681479
- Vegfb: (TS19, RNA in situ) PMID:16602821
- Mirlet7c-2: (TS19, RT-PCR) PMID:31653921
- Dgkz: (TS23, RNA in situ) PMID:21267068; (TS22, RNA in situ) PMID:14681479
- Slc30a1: (TS22, RNA in situ) PMID:14681479
- Mboat7: (TS22, RNA in situ) PMID:14681479
- Pemt: (TS19, RNA in situ) PMID:16602821
- Acot1: (TS22, RNA in situ) PMID:14681479
- Tcf3: (TS20, immunohistochemistry) PMID:32122989
- Dtna: (TS19, RNA in situ) PMID:16602821
- Mobp: (TS19, RNA in situ) PMID:16602821
- Katnal1: (TS25, RT-PCR) PMID:30448058; (TS21, RT-PCR) PMID:30448058; 2 more
- A330009N23Rik: (TS23, RNA in situ) PMID:21267068
- Galnt9: (TS22, RNA in situ) PMID:14681479
- Tlr6: (TS18, RT-PCR) PMID:20456021
- Cemip2: (TS22, RNA in situ) PMID:14681479
- Fam181b: (TS28, RT-PCR) PMID:26407640
- Bgn: (TS25, RT-PCR) PMID:17873295
- Chrnb2: (TS19, RNA in situ) PMID:16602821; (TS22, RNA in situ) PMID:14681479
- Olig2: (TS22, RNA in situ) PMID:11171336; (TS21, immunohistochemistry) PMID:24594479; 7 more
- Etfa: (TS22, RNA in situ) PMID:14681479
- S1pr3: (TS20, RNA in situ) PMID:18924241; (TS19, RNA in situ) PMID:16602821; 1 more
- Crabp2: (TS26, RNA in situ) PMID:1333403; (TS22, RNA in situ) PMID:1333403; 2 more
- Rnf128: (TS22, RNA in situ) PMID:14681479
- Pcdh17: (TS22, RNA in situ) PMID:14681479
- Fut8: (TS21, RT-PCR) PMID:10902914; (TS27, RT-PCR) PMID:10902914; 2 more
- Nos3: (TS22, RNA in situ) PMID:14681479; (TS23, RNA in situ) PMID:24155296
- Amer2: (TS20, RNA in situ) PMID:20503382; (TS19, RNA in situ) PMID:20503382; 2 more
- Kcnt2: (TS25, immunohistochemistry) PMID:21862448; (TS28, immunohistochemistry) PMID:21862448
- Msra (methionine sulfoxide reductase A): (TS22, RNA in situ) PMID:14681479
- Pik3cd: (TS22, RNA in situ) PMID:14681479
- Zhx3 (zinc fingers and homeoboxes 3): (TS22, RNA in situ) PMID:14681479
- Mtr: (TS22, RNA in situ) PMID:14681479
- Fam89b (family with sequence similarity 89, member B): (TS24, RNA in situ) PMID:10512749
- Gsta1: (TS22, RNA in situ) PMID:14681479
- Hs3st3b1: (TS22, RNA in situ) PMID:14681479
- Bach1: (TS22, RNA in situ) PMID:14681479
- Nup210: (TS21, RNA in situ) PMID:10469352
- Clcn2: (TS19, RNA in situ) PMID:16602821
- Golga4: (TS22, RNA in situ) PMID:14681479
- Stag1: (TS16, RT-PCR) PMID:34746147; (TS22, RNA in situ) PMID:14681479
- Ndufc2: (TS22, RNA in situ) PMID:14681479
- Lrrc4b: (TS17, RNA in situ) PMID:18848646
- Akap12 (A kinase anchor protein 12): (TS19, RNA in situ) PMID:16602821
- Amigo3: (TS28, RT-PCR) PMID:12629050
- Tra2b: (TS19, immunohistochemistry) PMID:23818142
- Plpp1 (phospholipid phosphatase 1): (TS22, RNA in situ) PMID:14681479
- Apex1: (TS26, RNA in situ) PMID:7656403; (TS27, RNA in situ) PMID:7656403; 1 more
- Pip4k2b: (TS23, RNA in situ) PMID:21267068; (TS22, RNA in situ) PMID:14681479
- Homer1 (homer scaffolding protein 1): (TS19, RNA in situ) PMID:16602821; (TS22, RNA in situ) PMID:14681479
- Cln8: (TS19, RNA in situ) PMID:16602821
- Cntn6: (TS27, northern) PMID:10717476; (TS28, northern) PMID:10717476
- Ccr5: (TS19, RNA in situ) PMID:16602821
- Lepr: (TS24, RT-PCR) PMID:10854577; (TS22, RT-PCR) PMID:10854577; 2 more
- Pink1: (TS22, RNA in situ) PMID:14681479
- Intu: (TS19, RNA in situ) PMID:16602821
- Snap91: (TS19, RNA in situ) PMID:16602821
- Mtus2: (TS23, RNA in situ) PMID:21267068; (TS17, RNA in situ) PMID:19806667
- Vcan: (TS19, RNA in situ) PMID:16602821
- Etv1: (TS20, RNA in situ) PMID:34170322; (TS21, RNA in situ) PMID:17804629; 3 more
- Slc25a22: (TS22, RNA in situ) PMID:14681479
- Mmp17: (TS28, RT-PCR); (TS28, knock-in reporter); 2 more
- Rps11 (ribosomal protein S11): (TS22, RNA in situ) PMID:24165879
- Zfp62: (TS25, RNA in situ) PMID:8808410
- Atp2b3: (TS22, RNA in situ) PMID:14681479
- Pcyt2: (TS22, RNA in situ) PMID:14681479
- Prss12: (TS28, knock-in reporter)
- Galnt7: (TS22, RNA in situ) PMID:14681479
- Slc4a8: (TS22, RNA in situ) PMID:14681479
- Pla2g2e (phospholipase A2, group IIE): (TS22, RNA in situ) PMID:14681479
- Cbfa2t3: (TS19, RNA in situ) PMID:16602821
- Pgam1: (TS25, RNA in situ) PMID:14651920; (TS21, RNA in situ) PMID:14651920; 2 more
- Barhl2: (TS22, RNA in situ) PMID:14681479; (TS22, RNA in situ) PMID:14998930; 5 more
- Pde4d: (TS22, RNA in situ) PMID:14681479
- Raph1: (TS23, western) PMID:22915108
- Ddr2: (TS19, RNA in situ) PMID:16602821
- Glis3: (TS20, RNA in situ) PMID:14500813
- Leng8: (TS19, RNA in situ) PMID:16602821
- Gucy1a1: (TS22, RNA in situ) PMID:14681479
- Mir93: (TS27, RT-PCR) PMID:21718763; (TS24, RT-PCR) PMID:21718763; 1 more
- Foxp3 (forkhead box P3): (TS19, RNA in situ) PMID:16602821
- Zfp423 (zinc finger protein 423): (TS22, RNA in situ) PMID:14681479; (TS20, RNA in situ) PMID:15048087
- Mgp: (TS25, RT-PCR) PMID:17873295
- Fkbp3: (TS17, western) PMID:15908283; (TS21, RNA in situ) PMID:15908283; 3 more
- Spcs2: (TS22, RNA in situ) PMID:14681479
- Cxcr4: (TS21, RNA in situ) PMID:15661637; (TS19, RNA in situ) PMID:16602821; 2 more
- Atp1a3: (TS22, RNA in situ) PMID:14681479
- Bcat2: (TS22, RNA in situ) PMID:14681479
- Pofut3: (TS19, RNA in situ) PMID:16602821
- Aco1: (TS22, RNA in situ) PMID:14681479
- Cacna1d: (TS27, RT-PCR) PMID:20188150; (TS28, RT-PCR) PMID:20188150; 1 more
- Oprd1 (opioid receptor, delta 1): (TS28, RT-PCR)
- Matr3: (TS16, western) PMID:30194346
- Ide: (TS22, RNA in situ) PMID:14681479
- Lmx1a: (TS19, RNA in situ) PMID:10693804; (TS19, RNA in situ) PMID:30770393; 4 more
- Inpp5j: (TS22, RNA in situ) PMID:14681479
- Lpgat1: (TS22, RNA in situ) PMID:14681479
- Thoc2l: (TS19, RNA in situ) PMID:16602821
- Slc43a3: (TS19, RNA in situ) PMID:16602821
- Lpar5: (TS20, RT-PCR) PMID:20505096
- Mndal: (TS19, RNA in situ) PMID:16602821
- Atrx: (TS25, RNA in situ) PMID:7874112; (TS19, immunohistochemistry) PMID:15668733; 2 more
- Nckipsd: (TS19, RNA in situ) PMID:16602821
- Mapk8: (TS24, western) PMID:12223406; (TS18, western) PMID:33277610; 1 more
- Wdr46 (WD repeat domain 46): (TS19, RNA in situ) PMID:16602821
- Zfhx2 (zinc finger homeobox 2): (TS18, RNA in situ) PMID:15618518; (TS17, RNA in situ) PMID:15618518
- Rpl21: (TS20, RNA in situ) PMID:20043235
- Atcay: (TS23, RNA in situ) PMID:21267068
- Prc1: (TS22, RNA in situ) PMID:14681479
- Lrig1: (TS22, RNA in situ) PMID:14681479; (TS17, RNA in situ) PMID:18848646
- Wwp2: (TS21, RNA in situ) PMID:15328020
- Prrx2 (paired related homeobox 2): (TS22, RNA in situ) PMID:14681479
- Avpr1b: (TS28, knock-in reporter)
- Csnk2a2: (TS22, RNA in situ) PMID:14681479
- Slc7a14: (TS19, RNA in situ) PMID:16602821
- Nop2: (TS19, RNA in situ) PMID:20059953; (TS17, RNA in situ) PMID:20059953; 1 more
- Irf3: (TS18, western) PMID:20456021
- Pak6 (p21 (RAC1) activated kinase 6): (TS19, RNA in situ) PMID:16602821
- Rnf130: (TS19, RNA in situ) PMID:16602821
- Nr2f2: (TS21, RNA in situ) PMID:8804707; (TS26, RNA in situ) PMID:8183930; 13 more
- Il11ra1 (interleukin 11 receptor subunit alpha 1): (TS22, RNA in situ) PMID:34321999
- Bend6: (TS16, immunohistochemistry) PMID:23571214
- Sez6: (TS19, RNA in situ) PMID:12351182; (TS23, RNA in situ) PMID:12351182
- B4galnt1: (TS22, RNA in situ) PMID:14681479
- Chrna4: (TS22, RNA in situ) PMID:14681479
- Ufd1 (ubiquitin recognition factor in ER-associated degradation 1): (TS20, RNA in situ) PMID:10024240
- Calcr: (TS28, knock-in reporter)
- Cacna1h: (TS23, RNA in situ) PMID:12060068; (TS20, RNA in situ) PMID:12060068
- Sppl3: (TS19, RNA in situ) PMID:16602821
- B3gat1: (TS22, RNA in situ) PMID:14681479
- Arhgap11a: (TS22, RNA in situ) PMID:14681479
- Arhgap5: (TS22, RNA in situ) PMID:14681479; (TS21, RNA in situ) PMID:15328020; 1 more
- Dlx5: (TS20, RNA in situ) PMID:9876181; (TS20, RNA in situ) PMID:9247261; 18 more
- Cnot1: (TS19, RNA in situ) PMID:16602821; (TS22, RNA in situ) PMID:14681479
- Plod1: (TS22, RNA in situ) PMID:14681479
- BF642824: (TS25, RNA in situ) PMID:14651920; (TS27, RNA in situ) PMID:14651920; 1 more
- Itga6: (TS20, RNA in situ) PMID:8573717
- Wdr12: (TS19, RNA in situ) PMID:16602821
- Ctnnb1: (TS15, immunohistochemistry) PMID:21070765; (TS15, RNA in situ) PMID:20059953; 5 more
- Cadps: (TS19, RNA in situ) PMID:16602821
- Grm3: (TS28, knock-in reporter); (TS22, RNA in situ) PMID:14681479; 1 more
- Stat3: (TS20, western) PMID:15366002; (TS27, western) PMID:15366002; 4 more
- Fstl1: (TS22, RNA in situ) PMID:19595790
- Hint1: (TS22, RNA in situ) PMID:24165879
- Cd247: (TS19, RNA in situ) PMID:16602821
- Bmp5 (bone morphogenetic protein 5): (TS17, RNA in situ) PMID:9187146; (TS17, RNA in situ) PMID:7958439; 3 more
- Slc45a4: (TS19, RNA in situ) PMID:16602821
- Sptlc2: (TS22, RNA in situ) PMID:14681479
- Lcor: (TS19, RNA in situ) PMID:20059953
- Mtap: (TS22, RNA in situ) PMID:14681479
- Mir20a: (TS28, RT-PCR) PMID:21718763; (TS28, RT-PCR) PMID:21660949; 4 more
- Tspo: (TS19, RNA in situ) PMID:16602821
- Arg2: (TS22, RNA in situ) PMID:14681479
- Spag5: (TS19, RT-PCR) PMID:35905187; (TS22, RNA in situ) PMID:14681479
- Fubp1: (TS19, RNA in situ) PMID:16602821; (TS19, RNA in situ) PMID:20059953
- Rfx7: (TS22, RNA in situ) PMID:14681479
- Galntl6: (TS22, RNA in situ) PMID:14681479
- Gjd2: (TS20, RNA in situ) PMID:11117498; (TS21, RNA in situ) PMID:11117498
- Amy1 (amylase 1, salivary): (TS22, RNA in situ) PMID:14681479
- Gad1: (TS20, RNA in situ) PMID:17329426; (TS20, RNA in situ) PMID:9876181; 15 more
- Perl: (TS22, knock-in reporter) PMID:26034286
- Slc29a1: (TS19, RNA in situ) PMID:16602821
- Mdh2: (TS22, RNA in situ) PMID:14681479
- Caprin1: (TS19, RNA in situ) PMID:16602821
- Atf5 (activating transcription factor 5): (TS22, RNA in situ) PMID:14681479
- Cacna1s: (TS19, RNA in situ) PMID:16602821
- Dnmt3b: (TS23, RNA in situ) PMID:21267068; (TS22, RNA in situ) PMID:14681479
- Avpr2: (TS19, RNA in situ) PMID:16602821
- Cdca5: (TS22, RNA in situ) PMID:14681479
- Astn1: (TS19, RNA in situ) PMID:16602821
- Mbd1: (TS19, RNA in situ) PMID:16602821
- Kat2a: (TS25, RNA in situ) PMID:14651920; (TS21, RNA in situ) PMID:14651920; 1 more
- Unc5c: (TS20, RNA in situ) PMID:34170322; (TS28, RNA in situ) PMID:21862448
- G2e3: (TS20, knock-in reporter) PMID:18511420
- Wnt6: (TS22, RNA in situ) PMID:14681479; (TS19, RNA in situ) PMID:18364260
- Qpct: (TS15, RNA in situ) PMID:26447138
- Mylk: (TS19, RNA in situ) PMID:16602821
- Api5: (TS19, RNA in situ) PMID:16602821
- Nipbl: (TS22, RNA in situ) PMID:14681479; (TS21, RNA in situ) PMID:15328020
- Pi4k2a: (TS22, RNA in situ) PMID:14681479
- Dennd6b: (TS23, RNA in situ) PMID:21267068
- Ankrd6: (TS27, RNA in situ) PMID:12203740; (TS28, RNA in situ) PMID:12203740
- Ccr6: (TS19, RNA in situ) PMID:16602821
- Os9: (TS22, RNA in situ) PMID:14681479
- Mir452: (TS23, RNA in situ) PMID:21267068
- Gins1: (TS22, RNA in situ) PMID:14681479
- Cisd2: (TS19, RNA in situ) PMID:16602821
- Adcy1: (TS22, RNA in situ) PMID:14681479; (TS23, RNA in situ) PMID:15844169
- Fmo3: (TS19, RNA in situ) PMID:16602821
- Zfp385a: (TS15, RNA in situ) PMID:20059953; (TS19, RNA in situ) PMID:20059953; 1 more
- Nckap1: (TS19, RNA in situ) PMID:16602821
- Nr2f6: (TS22, RNA in situ) PMID:14681479; (TS19, RNA in situ) PMID:16602821; 1 more
- Cops5: (TS28, RNA in situ) PMID:15183309
- Pdxk: (TS22, RNA in situ) PMID:14681479
- Avp (arginine vasopressin): (TS22, RNA in situ) PMID:14681479
- Slc16a14: (TS22, RNA in situ) PMID:14681479
- Otop3: (TS23, RNA in situ) PMID:21267068
- Pde9a: (TS22, RNA in situ) PMID:14681479
- Fez1: (TS28, western) PMID:18647754
- Brd7: (TS19, RNA in situ) PMID:16602821
- Pgm2l1: (TS22, RNA in situ) PMID:14681479
- Msx2: (TS20, RNA in situ); (TS20, RNA in situ) PMID:9584130
- Xlr3a: (TS23, RNA in situ) PMID:21267068; (TS22, RNA in situ) PMID:34321999
- Kcnn4: (TS22, RNA in situ) PMID:14681479
- Tcf7l1: (TS19, RNA in situ) PMID:20059953; (TS19, RNA in situ) PMID:22270545; 5 more
- Plxna1: (TS19, RNA in situ) PMID:16602821
- Enc1: (TS22, RNA in situ) PMID:14681479; (TS19, RNA in situ) PMID:16602821
- Gsx1 (GS homeobox 1): (TS22, RNA in situ) PMID:14681479; (TS17, RNA in situ) PMID:9169845; 5 more
- Wnt8a: (TS22, RNA in situ) PMID:14681479
- Six2: (TS20, RT-PCR) PMID:27798109; (TS26, RT-PCR) PMID:27798109; 2 more
- Neurog3: (TS15, RNA in situ) PMID:18924236; (TS17, RNA in situ) PMID:18924236; 1 more
- B3gat3: (TS22, RNA in situ) PMID:14681479
- Dmwd: (TS22, RNA in situ) PMID:7633444; (TS24, RNA in situ) PMID:7633444
- Ndufa13: (TS22, RNA in situ) PMID:14681479; (TS19, RNA in situ) PMID:16602821
- Ackr1: (TS19, RNA in situ) PMID:16602821; (TS20, immunohistochemistry) PMID:11444905; 1 more
- Csf1: (TS28, RT-PCR) PMID:20504948
- Pla2g4e: (TS22, RNA in situ) PMID:14681479
- Oosp2: (TS19, RNA in situ) PMID:16602821
- B4galt2: (TS22, RNA in situ) PMID:14681479; (TS28, northern) PMID:11145975
- Lmo4: (TS19, RNA in situ) PMID:10512198; (TS19, RNA in situ) PMID:19111533; 3 more
- Trp73: (TS17, immunohistochemistry) PMID:15525772; (TS23, immunohistochemistry) PMID:30861578; 5 more
- F3 (coagulation factor III, tissue factor): (TS28, immunohistochemistry) PMID:16409465; (TS21, immunohistochemistry) PMID:8686734
- Grin1: (TS22, RNA in situ) PMID:14681479
- Gcsh: (TS22, RNA in situ) PMID:14681479
- Gnas: (TS19, RNA in situ) PMID:16602821
- Mupc: (TS22, RNA in situ) PMID:14681479
- Rnf11: (TS22, RNA in situ) PMID:14681479
- Map2k1: (TS22, RNA in situ) PMID:14681479
- Grhl1: (TS19, RNA in situ) PMID:16602821
- Cyp2j6: (TS22, RNA in situ) PMID:14681479
- Nr2e1: (TS16, RNA in situ) PMID:15618518; (TS15, RNA in situ) PMID:20059953; 7 more
- Prkd3 (protein kinase D3): (TS22, RNA in situ) PMID:14681479
- Tenm3: (TS15, RNA in situ) PMID:12915301; (TS22, RNA in situ) PMID:14681479; 2 more
- Ptn: (TS19, RNA in situ) PMID:16602821; (TS20, RNA in situ) PMID:19833155
- Map3k12 (mitogen-activated protein kinase kinase kinase 12): (TS19, RNA in situ) PMID:9010475; (TS18, immunohistochemistry) PMID:15749080; 4 more
- Entpd6: (TS22, RNA in situ) PMID:14681479
- Smoc2: (TS22, knock-in reporter) PMID:32908163
- Igfbpl1: (TS22, RNA in situ) PMID:14681479; (TS22, RNA in situ) PMID:24165879; 2 more
- Nova2: (TS19, RNA in situ) PMID:16602821
- Pld3: (TS22, RNA in situ) PMID:14681479
- Crygb: (TS19, RNA in situ) PMID:16602821
- Mef2a: (TS17, immunohistochemistry) PMID:8817457
- Cnih1: (TS22, RNA in situ) PMID:14681479
- Atmin: (TS19, RNA in situ) PMID:16602821
- Arhgef7: (TS19, RNA in situ) PMID:16602821
- Prkar2b: (TS19, RNA in situ) PMID:16602821; (TS23, RNA in situ) PMID:21267068
- Gmfb: (TS17, RT-PCR) PMID:11435704; (TS20, RNA in situ) PMID:11435704
- Man1a: (TS22, RNA in situ) PMID:14681479
- Mllt1: (TS19, RNA in situ) PMID:20059953
- Ptprf (protein tyrosine phosphatase receptor type F): (TS22, RNA in situ) PMID:9784606
- Cmpk1: (TS22, RNA in situ) PMID:14681479
- Hmgcs1: (TS22, RNA in situ) PMID:14681479
- Mapkbp1: (TS22, RNA in situ) PMID:14681479; (TS19, RNA in situ) PMID:16602821
- Metap2: (TS27, RNA in situ) PMID:14651920; (TS25, RNA in situ) PMID:14651920; 1 more
- Suclg2: (TS22, RNA in situ) PMID:14681479; (TS22, RNA in situ) PMID:17626619
- Ndufa6: (TS22, RNA in situ) PMID:14681479
- Gpr19: (TS28, RT-PCR); (TS28, knock-in reporter)
- Gch1: (TS22, RNA in situ) PMID:14681479
- Chd2: (TS22, RNA in situ) PMID:14681479
- Id3: (TS15, RNA in situ) PMID:20059953; (TS21, RNA in situ) PMID:7655079; 4 more
- Kat8: (TS20, RNA in situ) PMID:17517537
- Nsfl1c: (TS19, RNA in situ) PMID:16602821
- Asns: (TS22, RNA in situ) PMID:14681479
- Nuf2: (TS22, RNA in situ) PMID:14681479
- Adhfe1 (alcohol dehydrogenase, iron containing, 1): (TS22, RNA in situ) PMID:14681479
- Spr: (TS22, RNA in situ) PMID:14681479
- Hsd3b9: (TS22, RNA in situ) PMID:14681479
- Aco2: (TS22, RNA in situ) PMID:14681479; (TS19, RNA in situ) PMID:16602821
- Ndufs1: (TS22, RNA in situ) PMID:14681479
- Six3os1: (TS15, RNA in situ) PMID:17084678
- Adar: (TS22, RNA in situ) PMID:14681479
- Fzd6: (TS20, RNA in situ) PMID:17582687; (TS19, RNA in situ) PMID:18364260; 5 more
- Mir124a-1: (TS27, RT-PCR) PMID:21718763; (TS17, RNA in situ) PMID:19883498; 3 more
- Med1: (TS19, RNA in situ) PMID:16602821; (TS21, RNA in situ) PMID:12270043
- Htr1a: (TS19, RNA in situ) PMID:16602821
- Resp18: (TS19, RNA in situ) PMID:16602821
- Cdh22: (TS24, RNA in situ) PMID:20723620; (TS28, northern) PMID:10398531; 1 more
- Pycr1: (TS22, RNA in situ) PMID:14681479
- Gna13: (TS19, RNA in situ) PMID:16602821
- Zfp758: (TS19, RNA in situ) PMID:16602821
- Foxj3: (TS17, RNA in situ) PMID:15366017; (TS19, western) PMID:41803108
- Dab2ip: (TS20, western) PMID:25721469
- Stk26: (TS22, RNA in situ) PMID:14681479
- Gpr101: (TS22, RNA in situ) PMID:14681479
- Gja1: (TS16, immunohistochemistry) PMID:1315676; (TS22, RNA in situ) PMID:14681479
- Nrip2: (TS15, RNA in situ) PMID:20059953
- Ror2: (TS19, RT-PCR) PMID:22328498; (TS20, knock-in reporter) PMID:10700181; 1 more
- Vps26c: (TS22, RNA in situ) PMID:14681479
- Snurf: (TS23, RNA in situ) PMID:21267068
- Polr2h: (TS22, RNA in situ) PMID:14681479
- Extl3: (TS22, RNA in situ) PMID:14681479
- Itga4: (TS22, RNA in situ) PMID:14681479
- Thra (thyroid hormone receptor alpha): (TS21, RT-PCR) PMID:22468949; (TS19, RNA in situ) PMID:20059953; 2 more
- Bsg (basigin): (TS19, RNA in situ) PMID:9639355; (TS17, RNA in situ) PMID:9639355; 1 more
- Smarce1: (TS21, RT-PCR) PMID:21368052
- Mir9-2: (TS24, RNA in situ) PMID:21368052; (TS22, RNA in situ) PMID:21368052; 2 more
- Cyp51: (TS22, RNA in situ) PMID:14681479
- Pqbp1: (TS17, western) PMID:39037895; (TS18, RNA in situ) PMID:16190883; 4 more
- Doc2g: (TS19, RNA in situ) PMID:16602821
- Cmas: (TS22, RNA in situ) PMID:14681479
- Atxn10: (TS19, RNA in situ) PMID:16602821
- Idh3g: (TS22, RNA in situ) PMID:14681479
- Galnt18: (TS22, RNA in situ) PMID:14681479; (TS22, RNA in situ) PMID:34321999
- Ncoa2: (TS19, RNA in situ) PMID:16602821
- Casp6: (TS27, RNase protection) PMID:10618441; (TS19, RNA in situ) PMID:16602821; 4 more
- Atg4c: (TS19, RNA in situ) PMID:16602821
- Sulf2: (TS15, RNA in situ) PMID:18213582; (TS22, RNA in situ) PMID:20503373; 2 more
- Prmt1: (TS15, knock-in reporter) PMID:10848611
- Paxbp1: (TS22, RNA in situ) PMID:14681479
- Cant1: (TS22, RNA in situ) PMID:14681479
- Fat1: (TS28, RT-PCR) PMID:16059920
- Gabbr1: (TS19, RNA in situ) PMID:16602821; (TS28, RT-PCR); 1 more
- Haghl: (TS22, RNA in situ) PMID:14681479
- Pard3: (TS21, immunohistochemistry) PMID:12515806; (TS17, RNA in situ) PMID:12203721; 2 more
- Cd36: (TS18, RT-PCR) PMID:20456021
- Enah: (TS19, RNA in situ) PMID:16602821
- Sh3gl3 (SH3-domain GRB2-like 3): (TS17, RNA in situ) PMID:10816441
- Fus: (TS19, RT-PCR) PMID:27618312; (TS19, RNA in situ) PMID:20059953; 1 more
- Srebf1: (TS22, RNA in situ) PMID:14681479
- Atp7b: (TS22, RNA in situ) PMID:14681479
- Tfap2b: (TS20, RNA in situ) PMID:14572467
- Nav1: (TS20, RNA in situ) PMID:15797708; (TS22, RNA in situ) PMID:15797708
- Kcnip2: (TS28, RNA in situ) PMID:16112838
- Tubb4a: (TS22, RNA in situ) PMID:14681479
- Papss1: (TS22, RNA in situ) PMID:14681479
- Slc32a1: (TS17, RNA in situ) PMID:15826867; (TS22, RNA in situ) PMID:14681479; 5 more
- Elavl3: (TS19, immunohistochemistry) PMID:33462115; (TS19, RNA in situ) PMID:16602821
- Gprin1: (TS20, RNA in situ) PMID:18729205; (TS25, RNA in situ) PMID:18729205; 2 more

Identifier: EMAPA:16910
Parent terms: part of future forebrain; part of forebrain
Child terms with annotated genes: telencephalic vesicle (11); telencephalon floor plate (5); telencephalon lateral wall (3087); telencephalon roof plate (11); telencephalon mantle layer (800); telencephalon marginal layer (162); telencephalon ventricular layer (3087); lateral ventricle (451); cerebral cortex (7302); choroid invagination (434); corpus striatum (3260); telencephalon meninges (180); olfactory lobe (5178); temporal lobe (43); allocortex (4973); ganglionic eminence (1876); basal ganglia (2865); telencephalon septum (1389); hippocampus (4804); basal forebrain (548); hippocampal formation (4970); dentate gyrus primordium (21); prospective hippocampal fissure (3); telencephalon subventricular zone (1279); cerebral hemisphere (7315); cortical hem (101); rostral migratory stream (105); pallium (5258); subpallium (42); cortical antihem (13); telencephalon vascular element (33)
